Transcription factor: TCF7L2 (transcription factor 7 like 2)
Species: Homo sapiens
Database: ChEA3 tissue library, brain
Content: genes co-expressed with the factor in samples of this tissue

Co-expressed genes (300):
RBMY2TP, CST9LP1, CYB5AP4, AC009541.1, TAS2R41, OR6R1P, LCN6, ELOBP4, SPINT3, NLRP14, MTND4P10, TRBV12-4, PPP4R1, RPSAP26, RP11-15D14.1, BTN1A1, KCNV2, HBEGF, WDR48, SLC25A6P3, BRD7, RP11-86K22.1, CYP4F23P, SLC2A4, RP11-335E8.1,
TNPO1P1, COG5, IGDCC3, PAXIP1, SUGT1P1, CUL4AP1, ARHGEF26, CTB-63M22.1, RP11-618I10.3, RPS13, RP11-684B2.5, LARP1BP3, PSMB4, ZNF90, DCLRE1B, GRAMD4P6, UBE2V1P12, RP3-378P9.1, RPS25, RBMY2UP, OR51A2, RP11-100N3.2, AC114755.2, RP11-397K18.1, RP11-1437A8.2,
AC005042.1, AC006499.9, AC008622.1, AC010518.2, AC011380.1, AC012363.1, AC016734.1, AC022210.1, AC026449.1, AC055866.1, AC063956.1, AC063956.2, AC069499.1, AC073130.2, AC098784.1, AC104581.1, AC105009.1, AL135842.1, AL138751.1, AL158839.1, AL162426.1, AL356135.1, AP001888.1, CH17-184J24.5, CR759815.1,
CR847794.1, CT476828.15, CT476828.7, CT476828.8, GU182339.12, GU182339.6, GU182343.5, GU182347.12, GU182352.6, GU182354.3, GU182354.5, GU182358.3, IGHD1-1, IGHD1-14, IGHD1-20, IGHD1-26, IGHD1-7, IGHD1OR15-1A, IGHD1OR15-1B, IGHD2-15, IGHD2-2, IGHD2-21, IGHD2-8, IGHD3-16, IGHD3-22,
IGHD3-3, IGHD3-9, IGHD4-11, IGHD4-17, IGHD4-23, IGHD4-4, IGHD4OR15-4A, IGHD4OR15-4B, IGHD5-12, IGHD5-18, IGHD5-24, IGHD5-5, IGHD5OR15-5A, IGHD5OR15-5B, IGHD6-13, IGHD6-19, IGHD6-25, IGHD6-6, IGHD7-27, IGHVIII-22-2, MICG, NMTRS-TGA3-1, RP1-66C13.2, RP11-145M9.2, RP11-157B13.10,
RP11-324E6.8, RP11-467N20.8, RP4-655C5.7, RP6-166C19.18, RP6-166C19.23, TEX28P1, TEX28P2, TRBD1, TRDD1, TRDD2, TRDD3, USP9YP24, VN1R105P, WI2-1043J20.1, XXBAC-BCX105G6.11, ZNF736P12Y, GU182353.5, GU182355.5, IGHJ1P, IGHD2OR15-2A, IGHD2OR15-2B, IGLV3-30, AL049872.1, GU182360.3, ELOCP12,
ELOCP6, RP11-586K12.7, REXO1L9P, RP11-395E19.5, CH17-184J24.3, CH17-184J24.4, CH17-220P3.1, CH17-220P3.2, CH17-220P3.3, KRT18P53, IGHVII-67-1, AC018902.1, AC007322.5, RP11-453N3.7, AC009121.1, RP11-564H18.1, TSPY16P, CTD-3216D2.4, RP5-1021I20.7, IGLJ4, IGKV2-36, RP11-163I18.2, TRBJ2-1, RP11-147B8.3, TSPY18P,
TSPY19P, RP11-468N14.3, TSPY21P, MTND1P1, RP11-485B17.3, RP11-651H2.1, ELOCP35, RP11-552E4.4, IGHVIII-67-3, IGHVIII-26-1, RP11-434J24.3, AC010518.3, RP11-373F14.1, RP6-166C19.17, RP6-166C19.20, RP11-467N20.11, RP11-790L1.3, IGHV1-14, ZNF736P4Y, AC078974.2, IGHV3-65, IGHVII-65-1, RP11-429G17.2, HSFY7P, HSFY8P,
RP11-726G23.6, AC015818.6, LL22NC03-102D1.16, CT47A10, CT47A2, CT47A3, CT47A4, CT47A5, CT47A8, CT47A9, RP11-443C10.3, IGHJ2P, LCE3B, IGHV1-68, MTND2P3, ZYXP1, RP11-32B5.4, RP11-56L13.6, RP11-539E17.3, IGHV1OR16-2, RP11-373F14.2, RP11-432M8.4, RFPL4AP7, IGKV2-4, RPL23AP54,
RP11-359P14.3, RP5-1014O16.9, RP11-413N13.1, RP11-736K12.1, RPL37P21, RP11-390C19.1, RP13-34L8.8, CTD-2526L21.2, RP3-433G13.1, RP11-196I18.2, RP11-468N14.8, AC010655.1, RP11-27G13.5, IGKV2D-36, RP1-43O17.2, AF196972.10, CDY2B, CT47A6, RP11-408E5.8, IGHD3OR15-3A, IGHD3OR15-3B, IGHVIII-67-2, IGHD3-10, PLCE1P1, KRTAP9-10P,
GU182338.2, RP11-19P22.3, MED15P4, KRTAP9-11P, RP11-552J9.13, AC006445.1, HSFY6P, RP11-473E1.1, HPRT1P3, IGLV3-17, RP11-417P24.1, CH17-60O17.6, CT476828.1, CT476828.10, CT476828.12, CT476828.13, CT476828.14, CT476828.16, CT476828.17, CT476828.18, CT476828.19, CT476828.2, CT476828.23, CT476828.24, CT476828.25,
CT476828.3, CT476828.4, CT476828.6, CT476828.9, IGLVVI-22-1, IGHJ3P, RP5-1004I9.2, RP11-366N18.5, RP11-510N19.3, RP1-300I2.3, IGKV2-18, KRTAP10-8, RPL7AP13, AB019438.66, DUX4L1, DUX4L2, DUX4L3, DUX4L5, DUX4L6, RP11-726G23.3, RAB9AP1, RAB9AP3, RP4-608O15.3, RP11-31A23.1, RP11-448N11.3
